PMC4460069 F1
Homo sapiens, Enrichr library PFOCR Pathways 2023

Study: PMC4460069
Set type: genes read from a pathway figure of a published paper
Resource: https://pfocr.wikipathways.org/

Genes (10):
DHFR, DHPS, GGH, GMPPB, GPI, KLHL27, MPI, PIGQ, PMVK, SHD
